# RELA

Organism: Homo sapiens
Source: miEAA, TransmiR Transcription factors precursor

microRNAs (883):
hsa-mir-3133, hsa-mir-10394, hsa-mir-3908, hsa-mir-5047, hsa-mir-574, hsa-mir-4727, hsa-mir-4437, hsa-mir-6822, hsa-mir-6721, hsa-mir-5092, hsa-mir-4712, hsa-mir-4667, hsa-mir-648, hsa-mir-6880, hsa-mir-6863, hsa-mir-193a, hsa-mir-150, hsa-mir-422a, hsa-mir-6783, hsa-mir-3935, hsa-mir-181b-2, hsa-mir-1237, hsa-mir-132, hsa-mir-548at, hsa-mir-148b,
hsa-mir-501, hsa-mir-4453, hsa-mir-210, hsa-mir-3939, hsa-mir-6855, hsa-mir-195, hsa-mir-4496, hsa-mir-5010, hsa-mir-7845, hsa-mir-4434, hsa-mir-1183, hsa-mir-16-2, hsa-mir-644a, hsa-mir-3529, hsa-mir-613, hsa-mir-2467, hsa-mir-614, hsa-mir-601, hsa-mir-4676, hsa-mir-4267, hsa-mir-3926-1, hsa-mir-943, hsa-mir-6762, hsa-mir-4644, hsa-mir-24-2,
hsa-mir-6872, hsa-mir-6859-1, hsa-mir-3175, hsa-mir-1276, hsa-mir-27b, hsa-mir-1245b, hsa-mir-4800, hsa-mir-3678, hsa-mir-3649, hsa-mir-939, hsa-mir-4441, hsa-mir-4646, hsa-mir-555, hsa-mir-4740, hsa-mir-200a, hsa-mir-6853, hsa-mir-491, hsa-mir-6891, hsa-mir-4467, hsa-mir-1307, hsa-mir-548an, hsa-mir-3164, hsa-mir-10523, hsa-mir-548p, hsa-mir-429,
hsa-mir-658, hsa-mir-3199-2, hsa-mir-7150, hsa-mir-6529, hsa-mir-10526, hsa-mir-7-1, hsa-mir-6737, hsa-mir-7111, hsa-mir-4473, hsa-mir-3121, hsa-mir-7113, hsa-mir-6834, hsa-mir-6511b-1, hsa-mir-3934, hsa-mir-4729, hsa-mir-3074, hsa-mir-6132, hsa-mir-936, hsa-mir-15b, hsa-mir-4521, hsa-mir-125b-2, hsa-mir-6894, hsa-mir-6836, hsa-mir-374a, hsa-mir-92a-1,
hsa-mir-3122, hsa-mir-4786, hsa-mir-5008, hsa-mir-558, hsa-mir-10396a, hsa-mir-6759, hsa-mir-4422, hsa-mir-326, hsa-mir-96, hsa-mir-3913-2, hsa-mir-378a, hsa-mir-598, hsa-mir-1181, hsa-mir-4451, hsa-mir-6850, hsa-mir-6732, hsa-mir-1238, hsa-mir-6820, hsa-mir-4512, hsa-mir-632, hsa-mir-3180-2, hsa-mir-3667, hsa-mir-6888, hsa-mir-492, hsa-mir-7110,
hsa-mir-3184, hsa-mir-3917, hsa-mir-3188, hsa-mir-6727, hsa-let-7i, hsa-mir-765, hsa-mir-4252, hsa-mir-802, hsa-mir-6509, hsa-mir-3670-1, hsa-mir-1225, hsa-mir-582, hsa-mir-550b-2, hsa-mir-4442, hsa-mir-6842, hsa-mir-7705, hsa-mir-217, hsa-mir-9902-1, hsa-mir-1233-2, hsa-mir-3972, hsa-mir-378j, hsa-mir-559, hsa-mir-3125, hsa-mir-3176, hsa-mir-4304,
hsa-mir-8059, hsa-mir-1206, hsa-mir-1226, hsa-mir-6827, hsa-mir-921, hsa-let-7a-2, hsa-mir-141, hsa-mir-7114, hsa-mir-221, hsa-mir-4999, hsa-mir-1322, hsa-mir-4720, hsa-mir-10400, hsa-mir-6719, hsa-mir-6739, hsa-mir-4709, hsa-mir-548aw, hsa-mir-7976, hsa-mir-6770-1, hsa-mir-6854, hsa-mir-3064, hsa-mir-145, hsa-mir-5571, hsa-mir-3166, hsa-mir-6752,
hsa-mir-627, hsa-let-7g, hsa-mir-640, hsa-mir-1914, hsa-mir-3621, hsa-mir-612, hsa-mir-4520-2, hsa-mir-4779, hsa-mir-181c, hsa-mir-6728, hsa-mir-6873, hsa-mir-361, hsa-mir-941-3, hsa-mir-10392, hsa-mir-6730, hsa-mir-7847, hsa-mir-550a-1, hsa-mir-6848, hsa-mir-1302-2, hsa-mir-4522, hsa-mir-4657, hsa-mir-99b, hsa-mir-155, hsa-mir-624, hsa-mir-4308,
hsa-mir-4641, hsa-mir-3191, hsa-mir-6736, hsa-mir-1296, hsa-mir-3153, hsa-mir-6735, hsa-mir-3651, hsa-mir-6513, hsa-mir-6859-4, hsa-mir-5087, hsa-mir-1286, hsa-mir-2909, hsa-mir-4435-1, hsa-mir-2682, hsa-mir-12127, hsa-mir-1908, hsa-mir-29c, hsa-mir-3610, hsa-mir-4794, hsa-mir-6773, hsa-mir-6805, hsa-mir-6510, hsa-mir-5587, hsa-mir-193b, hsa-mir-1262,
hsa-mir-3156-1, hsa-mir-1281, hsa-mir-29b-2, hsa-mir-7152, hsa-mir-7-3, hsa-mir-1204, hsa-mir-6799, hsa-mir-6847, hsa-mir-3192, hsa-mir-4787, hsa-mir-4517, hsa-mir-6874, hsa-mir-126, hsa-mir-1208, hsa-mir-3650, hsa-mir-4784, hsa-mir-4747, hsa-mir-874, hsa-mir-4750, hsa-mir-301a, hsa-mir-4638, hsa-mir-122, hsa-mir-4678, hsa-mir-6796, hsa-mir-484,
hsa-mir-6767, hsa-mir-3648-2, hsa-mir-23c, hsa-mir-30d, hsa-mir-449b, hsa-mir-12136, hsa-mir-21, hsa-mir-4479, hsa-mir-6810, hsa-mir-4733, hsa-mir-6127, hsa-mir-941-1, hsa-mir-935, hsa-mir-6780b, hsa-mir-6800, hsa-mir-3163, hsa-mir-10398, hsa-mir-33b, hsa-mir-616, hsa-mir-6794, hsa-mir-200b, hsa-mir-449c, hsa-mir-191, hsa-mir-1292, hsa-mir-639,
hsa-mir-5093, hsa-mir-4749, hsa-mir-6893, hsa-mir-503, hsa-mir-3198-2, hsa-mir-6750, hsa-mir-4738, hsa-mir-4519, hsa-mir-6856, hsa-mir-3940, hsa-mir-130b, hsa-mir-6749, hsa-mir-1302-7, hsa-mir-2277, hsa-mir-5585, hsa-mir-5581, hsa-mir-3160-1, hsa-mir-553, hsa-mir-659, hsa-mir-4672, hsa-mir-6818, hsa-mir-22, hsa-mir-4292, hsa-mir-6743, hsa-mir-5001,
hsa-mir-6843, hsa-mir-4296, hsa-mir-93, hsa-mir-4655, hsa-mir-6780a, hsa-mir-6866, hsa-mir-4508, hsa-mir-6882, hsa-mir-1306, hsa-mir-6746, hsa-mir-34a, hsa-mir-6775, hsa-mir-1972-2, hsa-mir-3198-1, hsa-mir-17, hsa-mir-584, hsa-mir-6793, hsa-mir-6075, hsa-mir-502, hsa-mir-101-2, hsa-mir-766, hsa-mir-1180, hsa-mir-4480, hsa-mir-4489, hsa-mir-330,
hsa-mir-378h, hsa-mir-4505, hsa-mir-590, hsa-mir-1268b, hsa-mir-6514, hsa-mir-12117, hsa-mir-2116, hsa-mir-6756, hsa-mir-628, hsa-mir-4435-2, hsa-mir-10393, hsa-mir-548u, hsa-mir-128-1, hsa-mir-583, hsa-mir-216a, hsa-mir-638, hsa-mir-451a, hsa-mir-181a-2, hsa-mir-6825, hsa-mir-548ac, hsa-mir-940, hsa-mir-19b-1, hsa-mir-548h-5, hsa-mir-607, hsa-mir-1234,
hsa-mir-423, hsa-mir-7703, hsa-mir-6812, hsa-mir-6860, hsa-mir-6772, hsa-let-7f-2, hsa-mir-6869, hsa-mir-23a, hsa-mir-12114, hsa-mir-4755, hsa-mir-5706, hsa-mir-4782, hsa-mir-1256, hsa-mir-1285-1, hsa-mir-4469, hsa-mir-711, hsa-mir-564, hsa-mir-3661, hsa-mir-1205, hsa-mir-3613, hsa-mir-4754, hsa-mir-1288, hsa-mir-1271, hsa-mir-4688, hsa-mir-548o-2,
hsa-mir-6124, hsa-mir-339, hsa-mir-3913-1, hsa-mir-6811, hsa-mir-1248, hsa-mir-4458, hsa-mir-30a, hsa-mir-1184-1, hsa-mir-33a, hsa-mir-6852, hsa-mir-146a, hsa-mir-6831, hsa-mir-7159, hsa-mir-4714, hsa-mir-12131, hsa-mir-634, hsa-mir-3128, hsa-mir-6844, hsa-mir-761, hsa-mir-6802, hsa-mir-4507, hsa-mir-222, hsa-mir-4773-1, hsa-mir-1294, hsa-mir-3691,
hsa-mir-130a, hsa-mir-625, hsa-mir-3146, hsa-mir-1537, hsa-mir-611, hsa-mir-4285, hsa-mir-548aq, hsa-mir-6849, hsa-mir-5089, hsa-mir-938, hsa-mir-6769b, hsa-mir-550b-1, hsa-mir-1178, hsa-mir-30c-1, hsa-mir-4744, hsa-mir-580, hsa-mir-5589, hsa-mir-4765, hsa-mir-4741, hsa-mir-1291, hsa-mir-7109, hsa-mir-3654, hsa-mir-1302-3, hsa-mir-4279, hsa-mir-762,
hsa-mir-3190, hsa-mir-664a, hsa-mir-6753, hsa-mir-92b, hsa-mir-3168, hsa-mir-23b, hsa-mir-6833, hsa-mir-4683, hsa-mir-4776-2, hsa-mir-6755, hsa-mir-4690, hsa-mir-873, hsa-mir-6125, hsa-mir-3666, hsa-mir-6516, hsa-mir-5700, hsa-mir-4748, hsa-mir-6813, hsa-mir-6081, hsa-mir-941-4, hsa-mir-5090, hsa-mir-3138, hsa-mir-661, hsa-mir-1913, hsa-mir-7161,
hsa-mir-4726, hsa-mir-6861, hsa-mir-4790, hsa-mir-6879, hsa-mir-4485, hsa-mir-142, hsa-mir-1825, hsa-mir-619, hsa-mir-6868, hsa-mir-6760, hsa-mir-3189, hsa-mir-8072, hsa-mir-6829, hsa-mir-589, hsa-mir-6885, hsa-mir-4781, hsa-mir-4531, hsa-mir-223, hsa-mir-5009, hsa-mir-548c, hsa-mir-6506, hsa-mir-4730, hsa-mir-24-1, hsa-mir-3132, hsa-mir-3154,
hsa-mir-421, hsa-mir-609, hsa-mir-568, hsa-mir-6838, hsa-mir-3180-3, hsa-mir-4438, hsa-mir-335, hsa-mir-4681, hsa-mir-6776, hsa-mir-1245a, hsa-mir-4767, hsa-mir-941-2, hsa-mir-3174, hsa-mir-4665, hsa-mir-6889, hsa-mir-362, hsa-mir-1255b-2, hsa-mir-623, hsa-mir-4793, hsa-mir-320a, hsa-mir-6757, hsa-mir-12119, hsa-mir-548v, hsa-mir-3945, hsa-mir-3942,
hsa-mir-3173, hsa-mir-32, hsa-mir-5696, hsa-mir-15a, hsa-mir-4692, hsa-mir-25, hsa-mir-4651, hsa-mir-324, hsa-mir-3936, hsa-mir-6779, hsa-mir-4804, hsa-mir-4523, hsa-mir-3183, hsa-mir-548s, hsa-mir-647, hsa-mir-643, hsa-mir-6499, hsa-mir-6789, hsa-mir-8078, hsa-mir-30e, hsa-mir-5690, hsa-mir-4322, hsa-mir-6786, hsa-mir-4716, hsa-mir-4457,
hsa-mir-6504, hsa-mir-301b, hsa-mir-3120, hsa-mir-4751, hsa-mir-3618, hsa-mir-3157, hsa-mir-4686, hsa-mir-636, hsa-mir-1284, hsa-mir-5091, hsa-mir-4440, hsa-mir-937, hsa-mir-4637, hsa-mir-4529, hsa-mir-4328, hsa-mir-483, hsa-mir-8085, hsa-mir-602, hsa-mir-1972-1, hsa-mir-5684, hsa-mir-4695, hsa-mir-100, hsa-mir-199b, hsa-mir-1302-5, hsa-mir-6832,
hsa-mir-4654, hsa-mir-6508, hsa-mir-188, hsa-mir-6895, hsa-mir-942, hsa-mir-4691, hsa-mir-425, hsa-mir-4452, hsa-mir-3179-4, hsa-mir-3615, hsa-mir-4796, hsa-mir-6798, hsa-mir-3181, hsa-mir-760, hsa-mir-6877, hsa-mir-4257, hsa-let-7e, hsa-mir-6837, hsa-mir-6715a, hsa-mir-3137, hsa-mir-4526, hsa-mir-6881, hsa-mir-1277, hsa-mir-4660, hsa-mir-4736,
hsa-mir-1244-1, hsa-mir-548n, hsa-mir-6747, hsa-mir-6790, hsa-mir-374b, hsa-mir-200c, hsa-mir-505, hsa-mir-8063, hsa-mir-635, hsa-mir-7973-2, hsa-mir-1260b, hsa-mir-6890, hsa-mir-6808, hsa-mir-637, hsa-mir-5194, hsa-mir-125a, hsa-mir-6766, hsa-mir-1343, hsa-mir-3909, hsa-mir-98, hsa-mir-26b, hsa-mir-3180-5, hsa-mir-8062, hsa-mir-4488, hsa-mir-4659a,
hsa-mir-4537, hsa-mir-3115, hsa-mir-378d-2, hsa-mir-140, hsa-mir-4766, hsa-mir-5004, hsa-mir-6807, hsa-mir-7846, hsa-mir-3130-2, hsa-mir-11181, hsa-mir-6754, hsa-mir-497, hsa-mir-4725, hsa-mir-6777, hsa-mir-4263, hsa-mir-4258, hsa-mir-12135, hsa-mir-6816, hsa-mir-4471, hsa-mir-4677, hsa-mir-451b, hsa-mir-4745, hsa-mir-6806, hsa-mir-3143, hsa-mir-4721,
hsa-mir-6084, hsa-mir-3151, hsa-mir-1227, hsa-mir-9718, hsa-mir-1910, hsa-mir-6079, hsa-mir-28, hsa-mir-4757, hsa-mir-545, hsa-mir-3662, hsa-mir-548a-3, hsa-mir-4260, hsa-mir-8086, hsa-mir-7706, hsa-mir-3657, hsa-mir-4530, hsa-mir-4482, hsa-mir-6851, hsa-mir-3177, hsa-mir-4706, hsa-mir-125b-1, hsa-mir-4723, hsa-mir-663a, hsa-mir-6768, hsa-mir-18a,
hsa-mir-8077, hsa-mir-4493, hsa-mir-6781, hsa-mir-186, hsa-mir-6804, hsa-mir-550a-3, hsa-mir-579, hsa-mir-6729, hsa-mir-7850, hsa-mir-4795, hsa-mir-4538, hsa-mir-509-1, hsa-mir-320b-2, hsa-mir-3652, hsa-mir-664b, hsa-mir-1278, hsa-mir-626, hsa-mir-106b, hsa-mir-6133, hsa-mir-9898, hsa-mir-3675, hsa-mir-7107, hsa-mir-10522, hsa-mir-365a, hsa-mir-4448,
hsa-mir-548aa-2, hsa-mir-4761, hsa-mir-340, hsa-mir-211, hsa-mir-4534, hsa-mir-192, hsa-mir-1909, hsa-mir-4270, hsa-mir-1293, hsa-mir-1200, hsa-mir-4648, hsa-mir-4679-2, hsa-mir-183, hsa-mir-2278, hsa-mir-3127, hsa-mir-6801, hsa-mir-5697, hsa-mir-11401, hsa-mir-1282, hsa-mir-6878, hsa-mir-8075, hsa-mir-6788, hsa-mir-4731, hsa-mir-933, hsa-mir-3614,
hsa-mir-3202-1, hsa-mir-7-2, hsa-mir-606, hsa-mir-3665, hsa-mir-103a-1, hsa-mir-3159, hsa-mir-107, hsa-mir-5088, hsa-mir-4735, hsa-mir-6883, hsa-mir-4254, hsa-mir-4734, hsa-mir-1538, hsa-mir-137, hsa-mir-6511b-2, hsa-mir-208b, hsa-mir-1976, hsa-mir-8055, hsa-mir-544b, hsa-mir-3124, hsa-mir-6784, hsa-mir-6080, hsa-mir-6515, hsa-mir-6840, hsa-mir-5094,
hsa-mir-922, hsa-mir-597, hsa-mir-620, hsa-mir-449a, hsa-mir-151a, hsa-mir-4474, hsa-mir-6826, hsa-mir-3941, hsa-mir-7108, hsa-mir-454, hsa-mir-4477b, hsa-mir-27a, hsa-mir-12122, hsa-mir-4642, hsa-mir-4539, hsa-mir-3926-2, hsa-mir-4506, hsa-mir-877, hsa-mir-548al, hsa-mir-593, hsa-mir-4710, hsa-mir-6505, hsa-mir-103a-2, hsa-mir-212, hsa-mir-3165,
hsa-mir-4518, hsa-mir-10395, hsa-mir-3178, hsa-mir-3155b, hsa-mir-3619, hsa-mir-365b, hsa-mir-4697, hsa-mir-3142, hsa-mir-197, hsa-mir-6751, hsa-mir-4722, hsa-mir-4669, hsa-mir-6758, hsa-mir-500a, hsa-mir-1207, hsa-mir-4450, hsa-mir-4645, hsa-mir-571, hsa-mir-3692, hsa-mir-4742, hsa-mir-6738, hsa-mir-1304, hsa-mir-6821, hsa-mir-1843, hsa-mir-6782,
hsa-mir-3677, hsa-mir-6871, hsa-mir-181d, hsa-mir-7977, hsa-mir-7849, hsa-mir-3919, hsa-mir-182, hsa-mir-6819, hsa-mir-3136, hsa-mir-6778, hsa-mir-1302-4, hsa-mir-944, hsa-mir-16-1, hsa-mir-708, hsa-mir-6884, hsa-mir-95, hsa-mir-30b, hsa-mir-3140, hsa-mir-12133, hsa-mir-4802, hsa-mir-5003, hsa-mir-1302-10, hsa-mir-604, hsa-mir-4799, hsa-mir-6862-1,
hsa-mir-1233-1, hsa-mir-6803, hsa-mir-532, hsa-mir-6809, hsa-mir-5687, hsa-mir-649, hsa-mir-20a, hsa-mir-205, hsa-mir-3194, hsa-mir-6858, hsa-mir-4680, hsa-mir-4515, hsa-mir-6501, hsa-mir-586, hsa-mir-6717, hsa-mir-548e, hsa-mir-941-5, hsa-mir-4783, hsa-mir-3180-1, hsa-mir-4753, hsa-mir-4633, hsa-mir-4444-1, hsa-mir-7112, hsa-mir-642a, hsa-mir-500b,
hsa-mir-3912, hsa-mir-6817, hsa-mir-6726, hsa-mir-4514, hsa-mir-6763, hsa-mir-3681, hsa-mir-660, hsa-mir-4511, hsa-mir-1289-1, hsa-mir-19a, hsa-mir-6090, hsa-mir-3655, hsa-mir-3180-4, hsa-mir-548aj-1, hsa-mir-6859-3, hsa-mir-4295, hsa-mir-6791, hsa-mir-6769a, hsa-mir-5695, hsa-mir-3620, hsa-mir-4317, hsa-mir-6502, hsa-mir-641, hsa-mir-630, hsa-mir-3910-2,
hsa-mir-4769, hsa-mir-550a-2, hsa-mir-224, hsa-mir-1236, hsa-mir-3162, hsa-mir-499a, hsa-mir-6823, hsa-mir-6845, hsa-mir-4771-2, hsa-mir-3150a, hsa-mir-3179-1, hsa-mir-6886, hsa-mir-6511a-1, hsa-mir-548z, hsa-mir-4640, hsa-mir-876, hsa-mir-1249, hsa-mir-5000, hsa-mir-4728, hsa-mir-8079, hsa-mir-6875, hsa-mir-7974, hsa-mir-1303, hsa-mir-6892, hsa-mir-4653,
hsa-mir-4756, hsa-mir-146b, hsa-mir-6824, hsa-mir-6797, hsa-mir-548k, hsa-mir-3605, hsa-mir-6770-3, hsa-mir-6862-2
